Relations of Homo sapiens DOCK2 in curated interaction databases, through Pathway Commons

DOCK2 interacts with ABCD3 (BioGRID) [PMID 32203420]; ADAM10 (IntAct) [PMID 25036101]; AGR2 (BioGRID) [PMID 30575818]; ATG16L1 (BioGRID) [PMID 30196744]; BCAR1 (BioGRID) [PMID 33001583]; CALCOCO2 (IntAct/BioGRID) [PMID 25416956]; CARD10 (IntAct/BioGRID) [PMID 32296183]; CCNDBP1 (IntAct/BioGRID) [PMID 25416956]; CD247 (IntAct/BioGRID/HPRD) [PMID 12176041, 25241761]; CDC25B (IntAct) [PMID 17353931]; CRKL (BioGRID/HPRD) [PMID 12393632]; CYSRT1 (IntAct/BioGRID) [PMID 32296183]; DCAF15 (BioGRID) [PMID 31452512]; DCPS (BioGRID) [PMID 29478914]; ELMO1 (BIND/IntAct/DIP/BioGRID) [PMID 14737186, 15723800, 21930703]; ELMO2 (BioGRID) [PMID 32203420]; FYB1 (IntAct) [PMID 19798671]; GOLGA6L9 (IntAct/BioGRID) [PMID 32296183]; HNRNPK (IntAct/BioGRID) [PMID 25416956, 32296183]; HOXA1 (IntAct/BioGRID) [PMID 32296183]; KHDRBS1 (BioGRID) [PMID 22745667]; KHDRBS2 (IntAct/BioGRID) [PMID 25416956, 32296183]; KHDRBS3 (IntAct/BioGRID) [PMID 32296183]; KRT31 (IntAct/BioGRID) [PMID 32296183]; KRT34 (IntAct/BioGRID) [PMID 32296183].
DOCK2 interacts with KRT40 (IntAct/BioGRID) [PMID 25416956, 32296183]; KRTAP1-1 (IntAct/BioGRID) [PMID 32296183]; KRTAP1-3 (IntAct/BioGRID) [PMID 32296183]; KRTAP10-1 (BioGRID) [PMID 25416956]; KRTAP10-3 (BioGRID) [PMID 25416956]; KRTAP10-7 (IntAct/BioGRID) [PMID 32296183]; KRTAP10-8 (IntAct/BioGRID) [PMID 25416956, 32296183]; KRTAP10-9 (IntAct/BioGRID) [PMID 25416956]; KRTAP12-3 (IntAct/BioGRID) [PMID 32296183]; KRTAP17-1 (IntAct/BioGRID) [PMID 32296183]; KRTAP3-1 (IntAct/BioGRID) [PMID 32296183]; KRTAP3-3 (IntAct/BioGRID) [PMID 32296183]; KRTAP4-2 (IntAct/BioGRID) [PMID 25416956]; KRTAP5-7 (IntAct/BioGRID) [PMID 32296183]; KRTAP5-9 (IntAct/BioGRID) [PMID 25416956, 32296183]; KRTAP9-2 (IntAct/BioGRID) [PMID 25416956]; KRTAP9-3 (IntAct/BioGRID) [PMID 32296183]; KRTAP9-4 (IntAct/BioGRID) [PMID 25416956]; LITAF (IntAct) [PMID 32814053]; LRCH2 (BioGRID) [PMID 32203420]; MAPT (IntAct) [PMID 32814053]; MCM2 (BioGRID) [PMID 25963833]; MDFI (IntAct/BioGRID) [PMID 25416956, 32296183]; MTDH (BioGRID) [PMID 22199357]; MTUS2 (IntAct/BioGRID) [PMID 25416956, 32296183].
DOCK2 interacts with NBPF19 (BioGRID) [PMID 32296183]; NOTCH2NLA (IntAct/BioGRID) [PMID 25416956, 32296183]; NOTCH2NLC (IntAct) [PMID 32296183]; PAK2 (BioGRID) [PMID 12176041]; PCSK5 (IntAct/BioGRID) [PMID 32296183]; PLEKHF2 (IntAct/BioGRID) [PMID 32296183]; PLSCR1 (IntAct/BioGRID) [PMID 25416956]; PRC1 (BioGRID) [PMID 31586073]; RAC1 (IntAct/DIP/BioGRID/HPRD) [PMID 10559471, 12134158, 14737186, 15723800]; RAC2 (IntAct/DIP/BioGRID/HPRD) [PMID 10559471, 14737186]; SNW1 (IntAct/BioGRID) [PMID 20467437]; TENM4 (IntAct/BioGRID) [PMID 32296183]; TERF1 (BioGRID) [PMID 20811636]; TGM1 (IntAct/BioGRID) [PMID 32296183]; TRIM23 (IntAct/BioGRID) [PMID 25416956]; VAV1 (BioGRID/HPRD) [PMID 12393632].
DOCK2 is in a complex with ELMO1 (CORUM) [PMID 12134158].